nuclear ubiquitin ligase complex
Homo sapiens, miEAA, miRPathDB GO Cellular component mature

microRNAs (5):
hsa-miR-192-5p, hsa-miR-193b-3p, hsa-miR-548as-3p, hsa-miR-15a-5p, hsa-miR-16-5p
